Organism: Mus musculus
Source: DIANA-TarBase v9 (part 3 of 3)

Targets supported by HITS-CLIP, continued:
Selenbp1, Selenof, Selenoh, Selenoi, Selenok, Selenoo, Selenop, Selenot, Sell, Selp, Selplg, Sem1, Sema4a, Sema4c, Sema4d, Sema4f, Sema5b, Sema6d, Sema7a, Senp1, Senp2, Senp5, Senp6, Senp7, Sephs1,
Sephs2, Sepsecs, Septin1, Septin10, Septin11, Septin2, Septin3, Septin6, Septin7, Septin8, Septin9, Serac1, Serbp1, Serf1, Serf2, Serinc1, Serinc3, Serinc5, Serpinb6a, Serpinb6b, Serpinb8, Serpinb9, Serpine1, Serpine2, Serpinf1,
Serpini1, Sertad2, Sertad3, Sesn1, Sesn2, Sesn3, Sestd1, Setbp1, Setd1a, Setd1b, Setd2, Setd3, Setd5, Setd7, Setdb1, Setdb2, Setx, Sez6, Sez6l, Sf1, Sf3a1, Sf3a2, Sf3b1, Sf3b2, Sf3b3,
Sf3b5, Sfi1, Sfmbt1, Sfmbt2, Sfpq, Sfr1, Sfrp1, Sfswap, Sft2d2, Sft2d3, Sfxn1, Sfxn3, Sfxn5, Sgcb, Sgip1, Sgk1, Sgk3, Sgms1, Sgo2a, Sgpl1, Sgpp1, Sgsm2, Sgta, Sh2b1, Sh2b3,
Sh2d1a, Sh2d2a, Sh2d3c, Sh3bgrl, Sh3bgrl2, Sh3bgrl3, Sh3bp2, Sh3bp5, Sh3bp5l, Sh3d19, Sh3gl1, Sh3glb1, Sh3glb2, Sh3kbp1, Sh3pxd2a, Sh3pxd2b, Sh3rf1, Sh3tc1, Shank1, Shank2, Shc1, Shc3, Shc4, Shisa5, Shisa6,
Shld1, Shmt2, Shoc2, Shprh, Shq1, Shtn1, Siae, Siah1a, Siah2, Sidt1, Sigirr, Siglec1, Sigmar1, Sik1, Sik2, Sik3, Sike1, Simc1, Sin3a, Sin3b, Sipa1l1, Sipa1l2, Sipa1l3, Sir2l1, Siral2,
Sirpa, Sirt1, Sirt7, Siva1, Six5, Ska2, Ska3, Skap1, Skap2, Ski, Skic2, Skic3, Skil, Skp1, Skp2, Sla, Slain1, Slain2, Slamf1, Slamf6, Slamf7, Slbp, Slc10a3, Slc10a7, Slc11a2,
Slc12a2, Slc12a4, Slc12a5, Slc12a6, Slc12a7, Slc12a9, Slc13a3, Slc14a1, Slc15a2, Slc15a3, Slc15a4, Slc16a1, Slc16a10, Slc16a3, Slc16a6, Slc16a7, Slc17a5, Slc17a6, Slc17a7, Slc19a1, Slc19a2, Slc1a1, Slc1a2, Slc1a4, Slc1a5,
Slc20a1, Slc20a2, Slc22a15, Slc22a21, Slc22a23, Slc23a2, Slc24a2, Slc25a1, Slc25a10, Slc25a11, Slc25a13, Slc25a16, Slc25a17, Slc25a19, Slc25a20, Slc25a22, Slc25a23, Slc25a24, Slc25a25, Slc25a26, Slc25a28, Slc25a3, Slc25a30, Slc25a32, Slc25a36,
Slc25a37, Slc25a4, Slc25a40, Slc25a43, Slc25a44, Slc25a46, Slc25a5, Slc25a51, Slc26a2, Slc26a4, Slc27a1, Slc29a1, Slc29a3, Slc29a4, Slc2a1, Slc2a3, Slc2a6, Slc30a1, Slc30a4, Slc30a5, Slc30a6, Slc30a7, Slc30a9, Slc31a1, Slc31a2,
Slc33a1, Slc35a1, Slc35a2, Slc35a3, Slc35a5, Slc35b1, Slc35b2, Slc35b3, Slc35b4, Slc35c1, Slc35d2, Slc35d3, Slc35e1, Slc35e2, Slc35f6, Slc35h1, Slc36a1, Slc36a4, Slc37a1, Slc37a2, Slc37a3, Slc37a4, Slc38a10, Slc38a12, Slc38a2,
Slc38a7, Slc38a9, Slc39a1, Slc39a10, Slc39a13, Slc39a14, Slc39a3, Slc39a4, Slc39a6, Slc39a7, Slc39a9, Slc3a2, Slc41a1, Slc41a2, Slc43a2, Slc44a1, Slc44a2, Slc45a4, Slc46a3, Slc48a1, Slc49a4, Slc4a1ap, Slc4a2, Slc4a4, Slc4a7,
Slc50a1, Slc52a2, Slc5a3, Slc60a2b, Slc61a1, Slc66a3, Slc6a1, Slc6a12, Slc6a17, Slc6a6, Slc6a8, Slc71a2, Slc72a1, Slc75a1, Slc7a4, Slc7a5, Slc7a6, Slc7a7, Slc7a8, Slc8a1, Slc8a2, Slc8b1, Slc9a1, Slc9a6, Slc9a8,
Slc9d1, Slco1c1, Slco3a1, Slco4a1, Slf1, Slf2, Slfn1, Slfn2, Slfn3, Slfn5, Slit3, Slitrk2, Slitrk3, Slitrk4, Slk, Slmap, Slpi, Slu7, Slx1b, Slx4, Slx4ip, Smad2, Smad3, Smad4, Smad5,
Smad6, Smad7, Smagp, Smap1, Smap2, Smarca2, Smarca4, Smarca5, Smarcad1, Smarcal1, Smarcb1, Smarcc1, Smarcc2, Smarcd1, Smarcd2, Smc1a, Smc2, Smc3, Smc4, Smc5, Smc6, Smchd1, Smco4, Smg1, Smg6,
Smg7, Smg8, Smg9, Smim1, Smim10l1, Smim12, Smim13, Smim14, Smim15, Smim20, Smim26, Smim29, Smim30, Smim33, Smim5, Smim7, Smim8, Smox, Smpd1, Smpd4, Smpdl3a, Smtnl2, Smu1, Smug1, Smurf1,
Smurf2, Smyd3, Smyd5, Snap23, Snap29, Snap47, Snapc1, Snapc2, Snapc5, Sncb, Snd1, Snhg11, Snn, Snph, Snrk, Snrnp200, Snrnp35, Snrnp40, Snrnp70, Snrpa, Snrpa1, Sntb1, Sntb2, Snu13, Snw1,
Snx1, Snx10, Snx13, Snx16, Snx17, Snx18, Snx19, Snx2, Snx20, Snx24, Snx25, Snx27, Snx29, Snx3, Snx30, Snx32, Snx4, Snx5, Snx6, Snx9, Soat1, Socs1, Socs2, Socs3, Socs5,
Socs6, Socs7, Sod2, Son, Sorbs2, Sorl1, Sos1, Sos2, Sox12, Sox4, Sox5, Sox6, Sp1, Sp100, Sp2, Sp3, Sp4, Spaca6, Spacdr, Spag5, Spag7, Spag9, Sparc, Sparcl1, Spart,
Spast, Spata13, Spata2, Spata24, Spata2l, Spata6, Spc25, Spcs1, Spcs2, Spcs3, Specc1, Specc1l, Speg, Spen, Spg11, Spg7, Sphk1, Sphk2, Spi1, Spib, Spice1, Spidr, Spin4, Spint2, Spire1,
Spn, Spns1, Spock1, Spock2, Spop, Spopl, Spp1, Sppl2a, Sppl3, Spred1, Spred2, Spring1, Sprtn, Spry1, Spry2, Spry4, Spryd3, Spryd4, Spsb1, Spta1, Sptan1, Sptbn1, Sptbn2, Sptlc1, Sptlc2,
Sptssa, Spty2d1, Sqle, Sqstm1, Sra1, Srbd1, Src, Srcap, Srd5a3, Srebf1, Srebf2, Srek1, Srek1ip1, Srfbp1, Srgap2, Srgap3, Srgn, Sri, Srm, Srp14, Srp19, Srp68, Srp72, Srp9, Srpk1,
Srpk2, Srpra, Srr, Srrm1, Srrm2, Srrt, Srsf1, Srsf10, Srsf11, Srsf2, Srsf4, Srsf5, Srsf6, Srsf7, Srxn1, Ss18, Ss18l1, Ssb, Ssbp1, Ssbp2, Ssbp3, Ssc4d, Ssh1, Ssh2, Ssr1,
Ssr2, Ssr3, Ssr4, Ssrp1, Ssu72, St13, St18, St3gal1, St3gal2, St3gal4, St3gal5, St3gal6, St6gal1, St6galnac3, St6galnac5, St7l, St8sia1, St8sia3, St8sia4, St8sia5, St8sia6, Stab1, Stag1, Stag2, Stag3,
Stam, Stam2, Stambp, Stambpl1, Stap1, Stard4, Stard5, Stard6, Stard7, Stard9, Stat1, Stat2, Stat3, Stat4, Stat5a, Stat5b, Stat6, Stau1, Stau2, Stc1, Stc2, Steep1, Stim1, Stim2, Stimate,
Sting1, Stip1, Stk10, Stk11, Stk16, Stk17b, Stk24, Stk26, Stk32c, Stk38, Stk38l, Stk39, Stk40, Stmn2, Stmn3, Stom, Stoml1, Ston1, Stra6, Strada, Stradb, Strap, Strip1, Strn, Strn3,
Strn4, Stt3a, Stt3b, Stub1, Stx11, Stx12, Stx16, Stx17, Stx18, Stx5a, Stx6, Stx7, Stx8, Stxbp1, Stxbp2, Stxbp3, Stxbp4, Stxbp5, Sub1, Sucla2, Suclg1, Suclg2, Suco, Sufu, Sugt1,
Sulf2, Sumf1, Sumo3, Sun1, Sun2, Supt16, Supt20, Supt4a, Supt5, Supt6, Supt7l, Supv3l1, Surf4, Surf6, Susd3, Susd6, Suv39h1, Suv39h2, Sv2a, Svil, Svop, Swap70, Syap1, Sybu, Syce2,
Syf2, Syk, Sympk, Syn1, Syn2, Syncrip, Syne1, Syne2, Syne3, Syngap1, Syngr1, Syngr2, Syngr3, Synj1, Synj2, Synj2bp, Synpo, Synpr, Synrg, Syp, Sypl1, Sys1, Syt1, Syt11, Syt3,
Syt4, Syt7, Sytl1, Sytl2, Syvn1, Szrd1, Szt2, Tab2, Tab3, Tacc1, Tacc2, Tacstd2, Tada1, Tada2b, Taf1, Taf12, Taf13, Taf15, Taf1b, Taf2, Taf3, Taf4, Taf4b, Taf5, Taf5l,
Taf6, Taf7, Taf8, Taf9, Tafa1, Tagap, Tagln2, Tal1, Taldo1, Tanc2, Tango2, Tank, Taok1, Taok2, Taok3, Tap1, Tap2, Tapbp, Tapbpl, Tapt1, Tarbp1, Tarbp2, Tardbp, Tars1, Tars2,
Tasl, Tasor, Tasor2, Tasp1, Tatdn1, Tatdn2, Tatdn3, Tax1bp1, Tbc1d1, Tbc1d10b, Tbc1d13, Tbc1d14, Tbc1d15, Tbc1d17, Tbc1d19, Tbc1d20, Tbc1d22a, Tbc1d22b, Tbc1d23, Tbc1d24, Tbc1d2b, Tbc1d30, Tbc1d31, Tbc1d5, Tbc1d8b,
Tbc1d9, Tbc1d9b, Tbca, Tbcb, Tbcc, Tbcd, Tbce, Tbcel, Tbck, Tbk1, Tbkbp1, Tbl1x, Tbl1xr1, Tbl2, Tbp, Tbpl1, Tbr1, Tbrg1, Tbx21, Tbxa2r, Tbxas1, Tcaf1, Tcaim, Tcea1, Tceal3,
Tceanc, Tcerg1, Tcf12, Tcf20, Tcf25, Tcf3, Tcf4, Tcf7, Tcf7l2, Tcirg1, Tcp1, Tcp11l1, Tcp11l2, Tdp1, Tdp2, Tdrd7, Tead2, Tec, Tecpr1, Tecpr2, Tecr, Tedc2, Tef, Ten1, Tenm1,
Tenm3, Tenm4, Tent2, Tent4a, Tent4b, Tent5a, Tent5c, Tep1, Tepsin, Terf2, Terf2ip, Tes, Tespa1, Tet1, Tet2, Tet3, Tex10, Tex15, Tex2, Tex264, Tex30, Tfam, Tfap4, Tfdp1, Tfdp2,
Tfeb, Tfec, Tfg, Tfip11, Tfpi, Tfpt, Tg, Tgds, Tgfb1, Tgfbi, Tgfbr1, Tgfbr2, Tgfbr3, Tgfbrap1, Tgif1, Tgm2, Tgoln1, Tgs1, Tgtp1, Tgtp2, Thada, Thap12, Thap3, Thap4, Thbd,
Thbs1, Them6, Themis, Thoc2, Thoc3, Thoc5, Thoc7, Thop1, Thrap3, Thumpd3, Thy1, Tia1, Tial1, Ticam1, Ticam2, Tifab, Tigar, Tigd2, Tigit, Timd2, Timeless, Timm10, Timm10b, Timm44, Timm50,
Timm8b, Timm9, Timp2, Timp3, Tiparp, Tipin, Tiprl, Tirap, Tjap1, Tk1, Tk2, Tkt, Tlcd1, Tlcd2, Tlcd3a, Tlcd4, Tle1, Tle3, Tle4, Tle5, Tlk1, Tlk2, Tln1, Tlnrd1, Tlr13,
Tlr2, Tlr4, Tlr6, Tlr7, Tlr8, Tlr9, Tm2d2, Tm7sf2, Tm9sf1, Tm9sf2, Tm9sf3, Tm9sf4, Tma7, Tmbim1, Tmbim4, Tmbim6, Tmc6, Tmc7, Tmc8, Tmcc1, Tmcc3, Tmco1, Tmco6, Tmed3, Tmed4,
Tmed5, Tmed7, Tmed9, Tmeff2, Tmem101, Tmem106a, Tmem106b, Tmem108, Tmem109, Tmem11, Tmem123, Tmem126b, Tmem127, Tmem128, Tmem129, Tmem130, Tmem131, Tmem131l, Tmem135, Tmem143, Tmem145, Tmem147, Tmem14c, Tmem150a, Tmem151b,
Tmem154, Tmem156, Tmem161a, Tmem164, Tmem165, Tmem167, Tmem167b, Tmem168, Tmem170, Tmem170b, Tmem175, Tmem178, Tmem179b, Tmem181a, Tmem183a, Tmem184b, Tmem184c, Tmem185a, Tmem185b, Tmem186, Tmem19, Tmem192, Tmem198b, Tmem201, Tmem209,
Tmem214, Tmem222, Tmem229a, Tmem229b, Tmem230, Tmem234, Tmem242, Tmem243, Tmem245, Tmem248, Tmem256, Tmem258, Tmem26, Tmem263, Tmem35a, Tmem38b, Tmem39a, Tmem39b, Tmem40, Tmem47, Tmem50b, Tmem59, Tmem63b, Tmem64, Tmem65,
Tmem67, Tmem68, Tmem70, Tmem71, Tmem86a, Tmem87a, Tmem87b, Tmem94, Tmem97, Tmem9b, Tmf1, Tmod1, Tmod2, Tmod3, Tmpo, Tmppe, Tmsb10, Tmsb10b, Tmsb4x, Tmtc2, Tmtc3, Tmub1, Tmub2, Tmx1, Tmx3,
Tmx4, Tnfaip1, Tnfaip2, Tnfaip3, Tnfaip8, Tnfaip8l1, Tnfrsf10b, Tnfrsf11a, Tnfrsf18, Tnfrsf19, Tnfrsf1a, Tnfrsf1b, Tnfrsf21, Tnfrsf22, Tnfrsf26, Tnfrsf4, Tnfrsf8, Tnfrsf9, Tnfsf10, Tnfsf11, Tnfsf12, Tnfsf4, Tnfsf8, Tnfsf9, Tnik,
Tnip1, Tnip2, Tnip3, Tnks, Tnks2, Tnpo1, Tnpo2, Tnpo3, Tnrc18, Tnrc6a, Tnrc6b, Tnrc6c, Tns1, Tns3, Tns4, Tob1, Tob2, Toe1, Togaram1, Tollip, Tom1l2, Tomm20, Tomm34, Tomm40, Tomm70a,
Tonsl, Top1, Top2a, Top2b, Top3a, Top3b, Topbp1, Topors, Tor1aip1, Tor1aip2, Tor1b, Tor2a, Tor3a, Tor4a, Tox, Tox4, Tpbg, Tpcn1, Tpcn2, Tpd52l2, Tpi1, Tpk1, Tpm1, Tpm3, Tpm3-rs7,
Tpm4, Tpp1, Tpp2, Tpr, Tpra1, Tprkb, Tprn, Tpx2, Tra2a, Tra2b, Trabd, Traf1, Traf3, Traf3ip3, Traf6, Traf7, Trafd1, Trak1, Tram1, Tram2, Trap1, Trappc1, Trappc10, Trappc11, Trappc12,
Trappc13, Trappc14, Trappc4, Trappc5, Trappc8, Trappc9, Treml2, Trerf1, Trex1, Triap1, Trib1, Trib2, Trib3, Tril, Trim11, Trim12c, Trim14, Trim2, Trim21, Trim23, Trim24, Trim25, Trim26, Trim27, Trim28,
Trim30a, Trim30d, Trim32, Trim33, Trim34a, Trim35, Trim36, Trim37, Trim44, Trim46, Trim56, Trim59, Trim62, Trim65, Trim8, Trim9, Trio, Triobp, Trip10, Trip11, Trip12, Trip13, Trir, Trmt10a, Trmt10b,
Trmt11, Trmt2a, Trmt5, Trmt6, Trnau1ap, Trnt1, Tro, Trp53, Trp53bp1, Trp53bp2, Trp53inp1, Trpc4ap, Trpm3, Trpm7, Trps1, Trpv2, Trrap, Tsc1, Tsc2, Tsc22d1, Tsc22d2, Tsc22d3, Tsen2, Tshz1, Tshz2,
Tshz3, Tsku, Tsn, Tsnax, Tspan13, Tspan14, Tspan17, Tspan3, Tspan31, Tspan32, Tspan33, Tspan4, Tspan5, Tspan7, Tspo, Tspoap1, Tspyl1, Tspyl2, Tsr1, Tsr3, Tst, Tstd2, Tstd3, Ttbk1, Ttc13,
Ttc14, Ttc17, Ttc19, Ttc27, Ttc3, Ttc33, Ttc39b, Ttc4, Ttc8, Ttc9c, Tti1, Tti2, Ttk, Ttl, Ttll12, Ttll4, Ttll5, Ttr, Ttyh1, Ttyh3, Tuba1a, Tuba1b, Tuba1c, Tuba4a, Tubb2a,
Tubb4a, Tubb4b, Tubb5, Tubb6, Tubd1, Tube1, Tubgcp3, Tubgcp4, Tubgcp5, Tubgcp6, Tuft1, Tulp3, Tulp4, Tusc2, Tusc3, Tut1, Tut4, Tut7, Twf1, Twnk, Txlna, Txlng, Txn1, Txn2, Txndc11,
Txndc12, Txndc16, Txndc17, Txndc5, Txndc9, Txnl1, Txnl4a, Txnrd1, Txnrd2, Tyk2, Tyms, U2af2, U2surp, Uap1, Uap1l1, Uba1, Uba2, Uba3, Uba5, Uba52rt, Uba6, Uba7, Ubac1, Ubald1, Ubap1,
Ubap2, Ubap2l, Ubash3a, Ubash3b, Ubb, Ube2a, Ube2b, Ube2c, Ube2d1, Ube2d2a, Ube2d3, Ube2e1, Ube2e2, Ube2e3, Ube2f, Ube2g1, Ube2g2, Ube2h, Ube2i, Ube2j1, Ube2j2, Ube2k, Ube2l3, Ube2m, Ube2n,
Ube2o, Ube2q1, Ube2r2, Ube2t, Ube2v2, Ube2w, Ube3a, Ube3b, Ube3c, Ube3d, Ube4a, Ube4b, Ubl3, Ubl4a, Ubl7, Ubn1, Ubn2, Ubox5, Ubp1, Ubqln1, Ubqln4, Ubr1, Ubr2, Ubr3, Ubr4,
Ubr5, Ubr7, Ubtd1, Ubtd2, Ubtf, Ubxn1, Ubxn4, Ubxn7, Uchl5, Uck2, Uckl1, Ucp2, Uevld, Ufc1, Ufd1, Ufl1, Ufm1, Ufsp2, Ugcg, Ugdh, Uggt1, Ugp2, Ugt1a6b, Ugt1a7c, Ugt8a,
Uhmk1, Uhrf2, Uimc1, Ulbp1, Ulk1, Ulk2, Ulk3, Umad1, Umps, Unc119b, Unc13a, Unc13b, Unc13d, Unc45a, Unc50, Unc5b, Unc5cl, Unc79, Unc80, Unc93b1, Unk, Unkl, Upf1, Upf2, Uqcc1,
Uqcc2, Uqcr10, Uqcrc1, Uqcrc2, Uqcrfs1, Uqcrh, Urb1, Urb2, Urgcp, Uri1, Urod, Usb1, Use1, Usf1, Usf2, Usf3, Uso1, Usp10, Usp11, Usp12, Usp14, Usp15, Usp16, Usp18, Usp19,
Usp22, Usp24, Usp25, Usp28, Usp3, Usp31, Usp32, Usp33, Usp34, Usp36, Usp37, Usp38, Usp39, Usp4, Usp42, Usp45, Usp47, Usp48, Usp49, Usp5, Usp53, Usp6nl, Usp7, Usp8, Usp9x,
Uspl1, Ust, Utf1, Utp14b, Utp15, Utp18, Utp20, Utp23, Utp25, Utp3, Utp4, Utp6, Utrn, Uty, Uxs1, Vac14, Vamp1, Vamp2, Vamp4, Vangl1, Vapa, Vapb, Vars1, Vash1, Vash2,
Vasp, Vat1, Vav1, Vav2, Vav3, Vbp1, Vcam1, Vcan, Vcf1, Vcl, Vcpip1, Vcpkmt, Vdac1, Vdac2, Vegfa, Vegfb, Vezf1, Vezt, Vgll4, Vhl, Vim, Vipas39, Vipr1, Virma, Vkorc1,
Vkorc1l1, Vldlr, Vma21, Vma22, Vmn1r90, Vmp1, Vopp1, Vps11, Vps13a, Vps13b, Vps13c, Vps13d, Vps16, Vps18, Vps25, Vps26a, Vps26c, Vps28, Vps29, Vps33a, Vps33b, Vps35, Vps35l, Vps36, Vps37a,
Vps37b, Vps37c, Vps39, Vps41, Vps4a, Vps4b, Vps50, Vps51, Vps52, Vps53, Vps54, Vps72, Vps8, Vps9d1, Vrk1, Vrk3, Vsir, Vsnl1, Vstm2a, Vta1, Vti1a, Vwa5a, Vwa8, Vxn, Wac,
Wapl, Wars1, Wars2, Was, Wasf1, Wasf2, Washc1, Washc2, Washc3, Washc4, Washc5, Wasl, Wbp11, Wbp1l, Wbp2, Wbp4, Wdfy1, Wdfy2, Wdfy3, Wdfy4, Wdr1, Wdr11, Wdr13, Wdr20, Wdr24,
Wdr26, Wdr3, Wdr33, Wdr36, Wdr37, Wdr41, Wdr43, Wdr44, Wdr45, Wdr45b, Wdr46, Wdr47, Wdr48, Wdr55, Wdr59, Wdr5b, Wdr6, Wdr7, Wdr70, Wdr74, Wdr75, Wdr77, Wdr81, Wdr82, Wdr83,
Wdr83os, Wdr89, Wdr90, Wdr91, Wdsub1, Wdtc1, Wee1, Wfs1, Whr1, Wipf1, Wipf2, Wipi1, Wipi2, Wiz, Wls, Wnk1, Wnk3, Wnt9a, Wrap73, Wrn, Wrnip1, Wsb1, Wscd2, Wtap, Wwc1,
Wwc2, Wwp1, Wwp2, Wwtr1, Xab2, Xaf1, Xbp1, Xdh, Xiap, Xkr4, Xkr6, Xlr4a, Xpnpep1, Xpo1, Xpo5, Xpo6, Xpo7, Xpot, Xpr1, Xrcc5, Xrcc6, Xrn1, Xrn2, Xtbd1, Xylt1,
Xylt2, Yae1d1, Yaf2, Yap1, Yars1, Yars2, Ybey, Ybx1, Ybx2, Ybx3, Yeats2, Yeats4, Yes1, Yif1a, Yif1b, Yipf1, Yipf2, Yipf4, Yipf5, Yipf6, Ylpm1, Yme1l1, Yod1, Ypel2, Ypel3,
Ypel4, Ypel5, Ythdc1, Ythdf1, Ythdf2, Ythdf3, Ywhab, Ywhae, Ywhag, Ywhaq, Ywhaz, Yy1, Zap70, Zbed6, Zbp1, Zbtb1, Zbtb10, Zbtb11, Zbtb14, Zbtb16, Zbtb18, Zbtb20, Zbtb21, Zbtb22, Zbtb24,
Zbtb25, Zbtb26, Zbtb3, Zbtb32, Zbtb33, Zbtb34, Zbtb35, Zbtb37, Zbtb38, Zbtb39, Zbtb4, Zbtb40, Zbtb41, Zbtb42, Zbtb43, Zbtb44, Zbtb45, Zbtb5, Zbtb6, Zbtb7a, Zbtb7b, Zbtb9, Zc3h10, Zc3h12a, Zc3h12c,
Zc3h12d, Zc3h13, Zc3h14, Zc3h15, Zc3h4, Zc3h6, Zc3h7a, Zc3h7b, Zc3hav1, Zc3hav1l, Zc3hc1, Zcchc14, Zcchc18, Zcchc2, Zcchc4, Zcchc8, Zcchc9, Zdhhc12, Zdhhc13, Zdhhc15, Zdhhc17, Zdhhc20, Zdhhc21, Zdhhc24, Zdhhc3,
Zdhhc5, Zdhhc7, Zdhhc8, Zdhhc9, Zeb1, Zeb2, Zer1, Zfand2a, Zfand2b, Zfand3, Zfand5, Zfand6, Zfc3h1, Zfhx2, Zfhx3, Zfp106, Zfp111, Zfp119a, Zfp12, Zfp120, Zfp14, Zfp141, Zfp142, Zfp143, Zfp146,
Zfp148, Zfp157, Zfp189, Zfp202, Zfp207, Zfp212, Zfp213, Zfp217, Zfp219, Zfp236, Zfp24, Zfp248, Zfp26, Zfp260, Zfp263, Zfp266, Zfp27, Zfp275, Zfp276, Zfp277, Zfp280c, Zfp280d, Zfp281, Zfp292, Zfp317,
Zfp318, Zfp319, Zfp322a, Zfp326, Zfp329, Zfp335, Zfp346, Zfp35, Zfp36, Zfp362, Zfp367, Zfp36l1, Zfp36l2, Zfp382, Zfp384, Zfp385a, Zfp386, Zfp39, Zfp395, Zfp397, Zfp407, Zfp408, Zfp410, Zfp426, Zfp429,
Zfp438, Zfp445, Zfp449, Zfp451, Zfp458, Zfp462, Zfp467, Zfp472, Zfp473, Zfp507, Zfp512b, Zfp516, Zfp518a, Zfp518b, Zfp52, Zfp523, Zfp526, Zfp53, Zfp532, Zfp54, Zfp551, Zfp563, Zfp568, Zfp58, Zfp583,
Zfp592, Zfp597, Zfp598, Zfp599, Zfp606, Zfp607a, Zfp608, Zfp609, Zfp618, Zfp622, Zfp629, Zfp638, Zfp644, Zfp646, Zfp65, Zfp652, Zfp653, Zfp654, Zfp655, Zfp664, Zfp667, Zfp668, Zfp677, Zfp687, Zfp689,
Zfp691, Zfp703, Zfp704, Zfp706, Zfp708, Zfp710, Zfp712, Zfp715, Zfp719, Zfp729a, Zfp729b, Zfp738, Zfp740, Zfp746, Zfp747, Zfp747l1, Zfp748, Zfp760, Zfp763, Zfp770, Zfp772, Zfp773, Zfp781a, Zfp787, Zfp790,
Zfp799, Zfp800, Zfp809, Zfp81, Zfp827, Zfp831, Zfp839, Zfp84, Zfp850, Zfp865, Zfp866, Zfp869, Zfp874a, Zfp90, Zfp91, Zfp933, Zfp943, Zfp949, Zfp951, Zfp953, Zfp955a, Zfp955b, Zfp958, Zfp961, Zfp971,
Zfp975, Zfpl1, Zfpm1, Zfr, Zfr2, Zftraf1, Zfx, Zfyve1, Zfyve16, Zfyve21, Zfyve26, Zfyve27, Zgpat, Zhx1, Zhx2, Zic2, Zkscan1, Zkscan3, Zkscan6, Zkscan8, Zmat3, Zmiz1, Zmiz2, Zmpste24, Zmym1,
Zmym2, Zmym3, Zmym4, Zmym5, Zmym6, Zmynd11, Zmynd19, Zmynd8, Znfx1, Znrf1, Znrf2, Znrf3, Zpr1, Zranb1, Zranb2, Zranb3, Zrsr2, Zscan12, Zscan26, Zscan29, Zswim3, Zswim4, Zswim5, Zswim8, Zup1,
Zwilch, Zwint, Zxdb, Zxdc, Zyg11b, Zyx, Zzef1, Zzz3

Targets supported by HITS-CLIP, Immunofluorescence (1):
Rela

Targets supported by HITS-CLIP, Microarrays (266):
Pkia, Cinp, Cenpe, H2ac4, Ptbp3, Prim1, Coa5, Pofut1, Cdk6, Nup43, Ube2z, Alyref, Zfp871, Dcp2, Tmem18, Neto2, Dguok, Map3k11, Stil, Axl, Phf19, Osgin2, Fam111a, Tubb3, Cdc6,
Lsm8, Ppp6r3, Pip5k1a, Arhgap11a, Gtf2b, Ap1g1, Ccne1, Clspn, Bcat1, Lpcat1, Lrr1, Iqgap3, Nkap, Grk6, Espl1, Hsd17b7, Nkrf, Arhgap19, Nceh1, Cdc25a, Shkbp1, Ccnd1, G6pdx, Gprc5a, Mcm10,
Ticrr, Fubp3, Hells, Slc35a4, Bcl2l13, Rarg, Rbms2, Atxn1l, Jagn1, Lin9, Cep55, Sipa1, Snx8, Mcm3, Itpripl1, Nudt21, Abcf2, Rdh11, Pmf1, Slc7a1, Prkacb, Cdkn2c, Stk4, Eif4ebp2, Ogfod1,
Tiam1, Cenpa, Mkks, Fen1, Neil3, Cenpl, Rad54l, Mex3c, Sema4b, Lgr4, Polq, Ung, Edem1, Taf9b, Casp3, Hif1an, Gart, Dctpp1, Snx15, Brcc3, Glul, Msh2, Ctdspl, Tbc1d4, Abcb1b,
Mthfd1, Arf3, Nasp, Bysl, E2f7, Zdhhc16, Hint3, Tex261, Prr5, Hmbs, Anp32e, Mapk1ip1l, Knstrn, Def8, Tmem45a, Mdm4, Ccne2, Tinf2, Trp53inp2, Arpc3, Entpd5, Orc1, Nsmce4a, Snrpb, Rfc4,
Plek2, Atp10a, Tacc3, Scmh1, Zfp101, Gtf2e1, Tmem62, Txnip, Depdc1a, G6pd2, Capn5, Fam131b, Itprid2, Ncapd3, Mospd3, Smcr8, Mboat1, Fbxo5, Stk35, D16Ertd472e, Ndst1, Xpo4, E2f3, Dclre1b, Ranbp10,
Orc2, Tfrc, Thumpd1, Cd151, Slc38a1, Ctdsp2, 6030458C11Rik, Jcad, Sidt2, Ppp2r5a, Pfas, Socs4, Alg10, Kcnk5, Met, Plau, Tmem33, Ing5, Cdca7, Rpa2, Wdr76, Gltp, Atp1b3, Prkci, Cdca8,
Wdhd1, Nudt19, Mtmr4, Swt1, Ubfd1, Bard1, Zfp280b, Wdr5, Cers2, Ap1s3, Hccs, Pgap1, Rfc1, Nxt2, Letmd1, Mycbp, Adi1, Nopchap1, Erc1, Usp40, Mcm5, Rimoc1, Ints7, Mtmr12, Eif4e3,
Abcd1, Ttc7, Tpd52, Ankrd52, Zcchc24, Rigi, Zfp512, Ntn1, Ei24, Mrpl16, Mapk14, Mthfd2, Cenpi, Bora, Cdr2l, Fam72a, Arhgef7, Ankfy1, Fancb, Sae1, AI597479, Rad51ap1, Xrcc2, Zdhhc18, Dhfr,
Myb, Kif18b, Dna2, Kat2b, Cmtm6, Rad54l2, Mybl2, Diablo, Gmfb, Zdhhc2, Lmtk2, Mpp2, Nav1, Uhrf1, Zik1, Itpa, Rpia, Trak2, Suz12, Rras, Ncapg2, Map1a, Pacs1, Snx12, Dgka,
Wdr12, Slc27a4, Vamp3, Trp53i11, Foxj2, Sgo1, Chic2, Il6st, Map2k1, Pla2g15, Casp2, Tmed8, Gk, Mief1, Glce, Psat1

Targets supported by HITS-CLIP, Western Blot (2):
- Foxp1 (forkhead box P1)
- Mycn (Mycn proto-oncogene, bHLH transcription factor)

Targets supported by HITS-CLIP, Western Blot, qPCR (1):
- Notch1 (notch 1)

Targets supported by Immunohistochemistry, Western Blot (1):
- Gas1 (growth arrest specific 1)

Targets supported by Microarrays (68):
- Hspb6 (heat shock protein family B (small) member 6)
- Tsr2 (TSR2 20S rRNA accumulation)
- E2f5 (E2F transcription factor 5)
- B3gnt5 (UDP-GlcNAc:betaGal beta-1,3-N-acetylglucosaminyltransferase 5)
- Thap2 (THAP domain containing, apoptosis associated protein 2)
- Rem2 (rad and gem related GTP binding protein 2)
- Papss2 (3'-phosphoadenosine 5'-phosphosulfate synthase 2)
- Ifrd2 (interferon-related developmental regulator 2)
- Med22 (mediator complex subunit 22)
- Vdr (vitamin D (1,25-dihydroxyvitamin D3) receptor)
- Cdc7 (cell division cycle 7)
- Kctd2 (potassium channel tetramerisation domain containing 2)
- Stac2 (SH3 and cysteine rich domain 2)
- Adissp (adipose secreted signaling protein)
- Chek1 (checkpoint kinase 1)
- Gpat4 (glycerol-3-phosphate acyltransferase 4)
- Hoxa1 (homeobox A1)
- Gins1 (GINS complex subunit 1)
- Pdss1 (prenyl (solanesyl) diphosphate synthase, subunit 1)
- Pold2 (polymerase (DNA directed), delta 2, regulatory subunit)
- Cenpk (centromere protein K)
- Ddx11 (DEAD/H box helicase 11)
- Pus7l (pseudouridylate synthase 7-like)
- Gsto1 (glutathione S-transferase omega 1)
- H2bc3 (H2B clustered histone 3)
- Cenpu (centromere protein U)
- Nectin1 (nectin cell adhesion molecule 1)
- Ero1b (endoplasmic reticulum oxidoreductase 1 beta)
- Eva1c (eva-1 homolog C)
- H2ac8 (H2A clustered histone 8)
- Fbxo48 (F-box protein 48)
- Qtman (queuosine-tRNA mannosyltransferase)
- Chn2 (chimerin 2)
- Arpin (actin-related protein 2/3 complex inhibitor)
- Gzme (granzyme E)
- Timcc (TIM double twin CX3C motif chaperone)
- Acy1 (aminoacylase 1)
- Itfg2 (integrin alpha FG-GAP repeat containing 2)
- Il1r1 (interleukin 1 receptor, type I)
- Cdca5 (cell division cycle associated 5)
- Hacd4 (3-hydroxyacyl-CoA dehydratase 4)
- Eno3 (enolase 3, beta muscle)
- Rangrf (RAN guanine nucleotide release factor)
- Mtfr2 (mitochondrial fission regulator 2)
- Rad51 (RAD51 recombinase)
- Smpdl3b (sphingomyelin phosphodiesterase, acid-like 3B)
- Wsb2 (WD repeat and SOCS box-containing 2)
- Rabl3 (RAB, member RAS oncogene family-like 3)
- Zfp930 (zinc finger protein 930)
- Upp1 (uridine phosphorylase 1)
- Cped1 (cadherin-like and PC-esterase domain containing 1)
- Chaf1b (chromatin assembly factor 1, subunit B)
- Hhip (Hedgehog-interacting protein)
- Cenpq (centromere protein Q)
- Vrk2 (vaccinia related kinase 2)
- Sec61a2 (SEC61 translocon subunit alpha 2)
- Dnph1 (2'-deoxynucleoside 5'-phosphate N-hydrolase 1)
- Dscc1 (DNA replication and sister chromatid cohesion 1)
- Cep76 (centrosomal protein 76)
- Idh3a (isocitrate dehydrogenase 3 (NAD+) alpha)
- Pclaf (PCNA clamp associated factor)
- Stx2 (syntaxin 2)
- Ecsit (ECSIT signalling integrator)
- Stk11ip (serine/threonine kinase 11 interacting protein)
- Nufip1 (nuclear FMR1 interacting protein 1)
- Pole2 (polymerase (DNA directed), epsilon 2 (p59 subunit))
- Abtb3 (ankyrin repeat and BTB domain containing 3)
- Hmgn5 (high-mobility group nucleosome binding domain 5)

Targets supported by Western Blot (2):
- Nanog (Nanog homeobox)
- Sox2 (SRY (sex determining region Y)-box 2)

microRNA: mmu-miR-34a-5p
